Gene set: protein peptidyl-prolyl isomerization (GO:0000413)
Species: Danio rerio
Database: FishEnrichr library GO Biological Process 2018
Set type: genes annotated to a Gene Ontology biological process

Genes (10):
- ppil1 (peptidylprolyl isomerase (cyclophilin)-like 1)
- ppwd1 (peptidylprolyl isomerase domain and WD repeat containing 1)
- ppil2 (peptidylprolyl isomerase (cyclophilin)-like 2)
- fkbp5 (FKBP prolyl isomerase 5)
- fkbp4 (FKBP prolyl isomerase 4)
- fkbp1b (FKBP prolyl isomerase 1B)
- cwc27 (CWC27 spliceosome associated cyclophilin)
- ppil3 (peptidylprolyl isomerase (cyclophilin)-like 3)
- fkbp1aa (FKBP prolyl isomerase 1Aa)
- fkbp1ab (FKBP prolyl isomerase 1Ab)
